cellular response to cobalt ion (GO:0071279)
Rattus norvegicus, miEAA, GO Annotations indirect mature

microRNAs (3):
- rno-miR-433-3p
- rno-miR-206-3p
- rno-miR-145-5p
